Organism: Arabidopsis thaliana
Source: Gene Ontology annotations
Aspect: biological process
Evidence codes: IMP mutant phenotype

Genes annotated directly (5):
- CGA1 (cytokinin-responsive gata factor 1): involved in, IMP PMID:22102866
- DRT111 (D111/G-patch domain-containing protein): involved in, IMP PMID:32123040
- GNC (GATA type zinc finger transcription factor family protein): involved in, IMP PMID:22102866
- SHB1 (EXS (ERD1/XPR1/SYG1) family protein): acts upstream of or within, IMP PMID:19141706
- ZFP2 (zinc finger protein 2): acts upstream of or within positive effect, IMP PMID:39999844

Further genes annotated to more specific terms (24):
AT3G27490, BZIP53, MYB96, HAI2, LIP1, GAI, RGL3, AT4G11040, AGP30, ET2, AT5G56770, PDF2, MYB118, DCL1, RGL1, ATML1, BZO2H1, ERD10, RGA1, RGL2, BZIP25, DOG1, AGL15, PUM9

GO term: regulation of seed development
Any process that modulates the frequency, rate or extent of seed development.
Identifier: GO:0080050
Parent terms: is a regulation of post-embryonic development; is a regulation of reproductive process
Regulates: regulates seed development
Child terms with annotated genes: regulation of seed maturation (25)
